Organism: Macaca mulatta
Source: Gene Ontology annotations
Aspect: biological process
Evidence codes: IEA electronic annotation

Genes annotated directly (2):
- CDKN1A (cyclin dependent kinase inhibitor 1A): involved in, IEA
- TP53 (tumor protein p53): involved in, IEA

Further genes annotated to more specific terms (58):
CASP6, IFI16, CRADD, FOXM1, SESN2, PLK3, EP300, SIRT1, PPP1R13B, HIPK2, KAT5, BAG6, STK11, DDX5, PLK2, TP73, A0A1D5Q6Q1, ATRX, RPL26, TP63, SP100, BATF, PIDD1, HIPK1, AEN,
JMY, USP10, MDM2, PDK2, DDIT4, RRP8, BOK, TP53BP2, MYO6, TMEM109, DYRK2, CASP2, PYCARD, RPS6KA6, MYBBP1A, POU4F1, E2F7, MDM4, FHIT, TFAP4, CHEK2, PHLDA3, PRAP1, NDRG1, HINT1,
CDIP1, PAXIP1, ACER2, RPS27L, TRIAP1, PML, SNW1, BCL3

GO term: signal transduction by p53 class mediator
An intracellular signaling process that is induced by the cell cycle regulator phosphoprotein p53 or an equivalent protein.
Identifier: GO:0072331
Parent terms: is a intracellular signal transduction
Child terms with annotated genes: DNA damage response, signal transduction by p53 class mediator (31); intrinsic apoptotic signaling pathway by p53 class mediator (33)
